Organism: Homo sapiens
Source: Enrichr library DisGeNET
Set type: genes associated with a disease
Resource: https://www.disgenet.org

Genes (63):
1-FEB, 2-FEB, ADGRV1, ANO3, AP3M2, APOE, APP, AUH, BDNF, C3, CA11, CA7, CD46, CHAT, CHD2, CHRNA4, CLCN6, CNR1, CPA6, CSF2, CSNK1G2, CXCL8, CYP2C9, DYRK1A, FGF13,
FGF2, GABRA1, GABRB3, GABRD, GABRG2, GKN1, HCN1, HCN2, HEMGN, IFI44L, IFNA1, IL10, IL1B, IL6, IMPA2, KCNQ2, KCNQ3, LAMC2, MBD5, MBOAT7, MMP9, NFYC, PCDH19, PRRT2, SCN1A,
SCN1B, SCN2A, SCN9A, SEZ6, SLC12A5, SLC30A3, SOX2, STK38, STX1B, STXBP1, TIMP1, TNF, ZBED1

Gene set: Febrile Convulsions
